Organism: Candida dubliniensis CD36
Source: Gene Ontology annotations
Aspect: biological process
Evidence codes: IEA electronic annotation

Genes annotated directly (1):
- CD36_42830 (putative ubiquitin-protein ligase): acts upstream of or within, IEA

GO term: ubiquitin-dependent protein catabolic process via the N-end rule pathway
The chemical reactions and pathways resulting in the breakdown of a protein or peptide covalently tagged with ubiquitin, via the N-end rule pathway. In the N-end rule pathway, destabilizing N-terminal residues (N-degrons) in substrates are recognized by E3 ligases (N-recognins), whereupon the substrates are linked to ubiquitin and then delivered to the proteasome for degradation.
Identifier: GO:0071596
Synonyms: ubiquitin-dependent protein breakdown via the N-end rule pathway; ubiquitin-dependent protein catabolism via the N-end rule pathway; ubiquitin-dependent protein degradation via the N-end rule pathway
Parent terms: is a proteasome-mediated ubiquitin-dependent protein catabolic process
